# TBC1D1

Organism: Homo sapiens
Source: Harmonizome dataset Pathway Commons Protein-Protein Interactions
Set type: interacting protein
Association: protein-protein associations from low-throughput or high-throughput protein-protein interaction data
Measurement: association by data aggregation

TBC1 (tre-2/USP6, BUB2, cdc16) domain family, member 1. TBC1D1 is the founding member of a family of proteins sharing a 180- to 200-amino acid TBC domain presumed to have a role in regulating cell growth and differentiation. These proteins share significant homology with TRE2 (USP6; MIM 604334), yeast Bub2, and CDC16 (MIM 603461) (White et al., 2000 [PubMed 10965142]).[supplied by OMIM, Mar 2008] (NCBI Entrez Gene Database, 23216)

Genes (633):
SNX6, SH3RF1, STK38, ROCK1, TRIM32, REEP4, HAX1, PIK3C2A, PTPN14, SNX7, MAP1S, FAM53C, GOPC, MAST2, GOSR2, DDX6, EIF4E2, STAT1, RAB14, SNX12, KIAA0930, AP2M1, FNBP1L, ILK, RASSF8,
GOLT1B, RPS6KA1, MOSPD2, RAB18, USO1, USP8, BLTP3B, RAF1, RAB9A, PPFIA1, TNK1, HDAC7, FERMT1, COG5, SNX9, PPFIBP1, TSG101, PLIN3, MAP2K3, TAP2, SORBS1, STX12, CDC42EP1, WDFY1, GIGYF1,
CHEK1, SEC61G, MAP2K2, LIMA1, MAP2K1, PITPNA, KLC4, ACSF2, SAMD4A, PLA2G4A, RPS6KA3, SMC3, RAB8A, TBC1D15, RTKN, MTOR, PCYOX1, BLOC1S2, DYNC1LI2, KIF23, NAPA, SH3BP1, FGD3, CYFIP2, PSAP,
DENND1A, SGK3, PDCD4, ARFRP1, CISD2, PLEKHA1, KIF11, RABEP1, TJP2, FIG4, UBC, RINT1, OSBPL8, NCAPG, GSK3B, CPLX1, COPZ1, PKP2, PITPNM1, PHLDB2, EXOC1, GBF1, CDK5, PTPN1, STAT6,
CDK17, SEPTIN2, PTK2B, RAB5A, TTC19, HGS, CDC42BPG, TM9SF1, AGK, PLEKHA5, LMO7, DYNC1I2, DCAF7, PICK1, RIC8A, DOP1B, EGFR, KIF1B, CUX1, VRK1, PPP1CA, STX5, ZW10, HSPA8, CHP1,
ECSIT, VPS52, RAB10, PIK3R4, RAB25, PRKAG2, MAPKAPK2, ZCCHC8, PRKAG1, RAP1GDS1, LSR, CDC42BPB, STK39, CSNK1D, GABARAPL1, SNX14, HLA-B, ARL15, SCARB2, SNX5, MYOF, INS, WASH2P, TAOK1, VASP,
CDK16, CALR, BAIAP2, PRKAA2, TRIP11, RAB7A, PLEK2, STXBP3, GARRE1, LEMD3, SEPTIN8, HAUS1, ARHGEF26, VPS35, R3HDM1, PRKDC, MARK1, RANBP1, LRBA, ERGIC1, CAMKK1, SH3PXD2A, TBC1D10B, XPOT, ATP6V1A,
PTP4A1, KIF1C, YWHAQ, VTA1, PTPN9, STX7, SEC31A, TRAPPC3, ARAF, STK3, YWHAE, AP3S1, HIP1R, CDC25C, AP3B1, RUFY1, ZWILCH, CLPB, KHDRBS1, TTI1, GOSR1, GOLIM4, DOCK1, RHOT2, BIN1,
USP9X, ATP6V1E1, ITPK1, PPP2R5D, NELFA, ARF6, GNA11, PSEN1, GIGYF2, SHROOM3, PPM1B, NAAA, ACAP2, RPS6KA4, SHD, EPHB2, MTMR12, JAK1, CCDC6, SNX2, PPP2R2A, GCG, ARHGEF2, CEP250, CLCN7,
LAMTOR3, DTNBP1, IRF9, RAB5B, YWHAZ, CLTA, PRKCI, COPB2, GPRC5A, EPB41L3, WDFY3, VAC14, SMAD2, MAPK8, OSBPL3, CDK18, CSNK1A1, YKT6, BCAR1, PLEKHF2, NRAS, SNAP29, ERGIC2, RAB2A, VPS18,
PARD3, NUDC, EXOC6, SH2D3A, RAB11FIP1, OSBP, EXOC5, PDZD8, CDK1, XPO7, NF2, HOOK1, NAGLU, AFDN, VPS11, CDC42SE2, ARAP3, AMPD2, TUBGCP2, ERLIN2, CRTC2, TBC1D5, RAP1A, TRAPPC4, RALA,
EDC3, AGAP3, STAM, ATR, SNX13, SEC61B, PFKFB2, EXOC3, KLC2, DUSP3, TRIM28, MAPK1, TAGLN2, ANAPC7, TSC1, RHOT1, REPS1, STARD7, CEP170, TLN1, ANXA6, SEC22B, UBE2E2, SNX3, RAP2B,
TMED1, SEPTIN11, R3HDM2, SPC25, SIPA1L3, IST1, EPB41L5, ANKFY1, CAB39, CLASP2, MVP, PRKAG3, NELFB, MCM2, AP2A2, SFT2D2, PPM1H, ABR, PTPN6, PDS5B, CDC42, LARP1, CKAP5, BRAF, ATG3,
NKIRAS2, RIN1, NSF, PRKAA1, GOLPH3L, VPS28, TBC1D22B, RALGPS2, DENND4A, WASHC5, SRGAP2, HDAC4, ABLIM1, ARHGAP1, PLEKHA7, DCTN2, SCAMP4, BAD, RAB11FIP2, EXOC8, EPB41L2, KIAA1671, EXOC4, SH3GLB2, AP3M1,
GBA1, RAC1, SNX8, SMAD4, DYNLRB1, RASAL2, MARK2, SH3RF3, MAD2L1, URGCP, SLC25A6, PMF1, GALC, ARL8B, BLOC1S4, LANCL1, HIP1, KLC3, AKT1, STOML2, PRKAR2A, CSNK2A2, CEP170B, AP1S1, FOXO3,
DNM1L, LUZP1, GM2A, ANXA9, MAPK13, RB1, GAPVD1, NCSTN, ARHGAP17, KSR1, ADRM1, LYN, SCYL1, PDS5A, SCFD2, GRTP1, UNC93B1, YWHAH, HOOK2, PCTP, TAP1, VPS33B, RAB1A, LAMP2, VPS45,
COPE, XPO4, YIF1A, LAMP1, LSG1, VPS39, SNF8, TAOK3, COG3, HDAC5, HAUS3, DMTN, SAMD4B, SLC30A9, NCKIPSD, EXOC2, STXBP2, SNAPIN, TGFBRAP1, NEK9, NCKAP1, PHLDA2, EXOC7, TBC1D22A, SIGMAR1,
MORC3, RRAS, C1QBP, EHD4, SHKBP1, CRTC3, OSBPL11, SNAP23, CIB1, RAB1B, RANGAP1, WLS, PHLDA3, RALB, SMC1A, NEU1, FGD4, SH3GLB1, STAT5A, ARL6IP1, ZFPL1, USE1, RHEB, NEDD1, GOLPH3,
BLOC1S1, NAPG, STX4, TRAPPC5, ARCN1, STEAP3, RAB3GAP2, PACSIN2, CDIPT, ROR1, STAT5B, SNX1, NADK, PDZD11, SKP1, NIBAN2, RSU1, VPS29, ATP6V1H, CASK, TXLNA, GRIP1, KIF5B, SORBS2, VIPAS39,
LIN7C, STX18, VAPA, SEPTIN7, CYLD, RHOA, VPS37B, APPL2, PTK2, SNX4, ERBIN, SCAMP3, ZFP36L2, ATP6V1D, SEL1L, ARFGEF1, GNAQ, TNFAIP8, TTC28, ARHGEF1, CLN5, COPB1, VAPB, DYNLL1, ATP6V0C,
ARFGEF2, OXSR1, CALM1, CBL, GDI2, AP2B1, RPS6KA5, TIAM1, SYK, AKT1S1, MVB12A, GOLGA7, DYNC1LI1, RAB20, TELO2, CLASP1, EHD1, SACK1B, RAPGEF6, MARK3, RRAS2, FLII, RABL2A, AP3D1, RHOF,
SH3GL2, RAB35, STX3, VAMP8, NF1, DOCK11, YWHAG, TBC1D4, GADD45GIP1, PI4KB, SNX17, PPP2R1B, REEP1, ARHGAP8, ERBB3, SELENBP1, DGKQ, VPS25, ARL5A, CDC23, SDF4, AP2A1, MYO6, VPS51, BARD1,
DENND4C, SCAMP2, BNIP1, WASHC4, TBC1D17, NEK6, YWHAB, MAPK14, SEPTIN9, SMC4, MAP3K2, CGN, CTSA, EXPH5, MOB1B, SACM1L, DOCK5, PRKAB2, ABI1, RBX1, RAB21, ATP6V1B2, RHOG, VPS33A, SNTB2,
CDK11A, CRTC1, HTT, PRKAB1, WNK1, SYNJ2BP, NAV1, DIAPH1, RICTOR, RMND1, ARL2, MAP2K4, ELMO3, PTPN13, MAST3, STX17, TPD52L1, VPS36, RAB43, CHMP6, BCAP31, VAMP3, TANC2, SNX27, PAK4,
ARHGEF10L, STAT3, TSC2, ARHGAP18, SNX15, PIK3R1, SEC61A1, RAB13, USP54, IRS4, ATP6V1C2, VPS16, SEPTIN10, TBC1D9B, MAP1LC3A, PGAM5, MAPK3, COG4, VPS26A, SHROOM2, KLC1, KNTC1, IRS2, PUM1, SCAMP1,
MON2, MTREX, TRIM21, PPT1, EXO1, GTPBP1, TP53BP2, PARP8

Link: http://www.ncbi.nlm.nih.gov/gene/23216
